# 1-phosphatidylinositol 4-kinase activity

Organism: Xenopus laevis
Source: Gene Ontology annotations
Aspect: molecular function
Evidence codes: IEA electronic annotation; ISS sequence or structural similarity

Catalysis of the reaction: a 1-phosphatidyl-1D-myo-inositol + ATP = a 1-phosphatidyl-1D-myo-inositol 4-phosphate + ADP + H+.

Genes annotated directly (6):
- pi4ka.S (phosphatidylinositol 4-kinase, catalytic, alpha S homeolog): enables, IEA
- pi4k2a.L (phosphatidylinositol 4-kinase type 2 alpha L homeolog): enables, IEA; ISS
- pi4kb.L (phosphatidylinositol 4-kinase, catalytic, beta L homeolog): enables, IEA; ISS
- pi4k2b.S (phosphatidylinositol 4-kinase type 2 beta S homeolog): enables, IEA
- pi4ka.L (phosphatidylinositol 4-kinase, catalytic, alpha L homeolog): enables, IEA
- pi4k2b.L (phosphatidylinositol 4-kinase type 2 beta L homeolog): enables, IEA; ISS

Identifier: GO:0004430
Synonyms: phosphatidylinositol 4-kinase activity; PI 4-kinase activity; PI4-kinase activity; PI4K; PI4K-alpha activity; PtdIns-4-kinase activity
Parent terms: is a phosphatidylinositol kinase activity
